mitotic cytokinesis
Sus scrofa, Gene Ontology annotations

A cell cycle process that results in the division of the cytoplasm of a cell after mitosis, resulting in the separation of the original cell into two daughter cells.

Identifier: GO:0000281
Synonyms: cytokinesis after mitosis
Parent terms: is a cytoskeleton-dependent cytokinesis; is a mitotic cell cycle process
Child terms with annotated genes: mitotic cytokinetic process (24)
Aspect: biological process
Evidence codes: IBA biological aspect of ancestor; IEA electronic annotation; ISS sequence or structural similarity

Genes annotated directly (7):
- ARL3 (ADP ribosylation factor like GTPase 3): involved in, ISS
- BIRC5 (baculoviral IAP repeat containing 5): involved in, ISS; IBA
- INCENP (inner centromere protein): involved in, IBA; IEA
- NUSAP1 (nucleolar and spindle associated protein 1): involved in, IEA; IBA
- RACGAP1 (Rac GTPase activating protein 1): involved in, IBA; IEA
- SPAST (spastin): involved in, IEA; ISS
- UNC119 (unc-119 lipid binding chaperone): involved in, IBA; IEA

Genes annotated directly: involved in, IEA (17):
- LZTS2 (leucine zipper tumor suppressor 2)
- CEP55 (centrosomal protein 55)
- CENPA (centromere protein A)
- CIT (citron rho-interacting serine/threonine kinase)
- ZFYVE26 (zinc finger FYVE-type containing 26)
- KIF20A (kinesin family member 20A)
- SNX18 (sorting nexin 18)
- PLK1 (polo like kinase 1)
- ANK3 (ankyrin 3)
- MAP9 (microtubule associated protein 9)
- SNX9 (sorting nexin 9)
- CUL7 (cullin 7)
- KIF4A (kinesin family member 4A)
- SPTBN1 (spectrin beta, non-erythrocytic 1)
- IER3IP1 (immediate early response 3 interacting protein 1)
- MITD1 (microtubule interacting and trafficking domain containing 1)
- SNX33 (sorting nexin 33)

Genes annotated directly: involved in, IBA (9):
A0A287AAJ8, A0A287BRC5, ACADS, CFL1, ECT2, JTB, PDCD6IP, ROCK1, RTKN

Further genes annotated to more specific terms (20):
ARF1 AURKB CHMP1A CHMP2A CHMP2B CHMP4A CHMP5 CHMP6 CNTROB IQGAP1 IQGAP2 IQGAP3 KLHDC8B MTMR3 MTMR4 RHOA SPART VPS4A VPS4B ZFYVE19
